Organism: Homo sapiens
Source: Harmonizome dataset Rummagene Transcription Factor Associations 2026
Set type: transcription factor
Association: gene-transcription factor associations from automated text-mining of biomedical literature
Measurement: association by text-mining

Genes (40):
SHTN1, CRYL1, EVC, GPD2, IRF6, RBL2, KCNMA1, GALNT6, RAPGEFL1, TPPP, UBXN7, CD33, CYP2C18, KCNN3, RHOC, PPP1R11, SORT1, STAT3, HS3ST2, MARCKS, POU2AF2, SIPA1L3, ARMCX3, AOX1, UGT2B15,
PLA2G15, KCND3, FLNB, REV3L, MCC, FLT1, PLCE1, PHF2, CRYBB1, EXOC4, OTUD7A, PRSS12, VPS13C, BRI3, EXPH5

Set: PMC11373733-ABR-13-34_Suppl1.pdf-322-PDX1_PDX1
Study: PMC11373733
